Organism: Homo sapiens
Source: Harmonizome dataset DisGeNET Gene-Disease Associations
Set type: disease
Association: gene-disease associations curated from genetic association studies
Measurement: genetic association by data aggregation from genome-wide association and other genetic association studies

Genes (87):
ACTB, ADIPOQ, AHSA1, AIMP2, ALB, BCL10, BDNF, CARD9, CD40LG, CDH13, COMMD1, CRK, CTNNBL1, CYBB, FBL, FOS, FOSB, GABPA, GAPDH, GATA3, GORASP1, GPR39, GRAP2, HIF1A, HMBS,
HMOX1, HSD17B7, HSPA1A, HSPA1B, HSPA2, IGF1, IGFALS, IL17A, IL23A, IL4, IL6, JUN, JUNB, JUND, MAPK1, MAPK14, MAPK3, MBP, MPO, MT2A, NEDD9, NFE2L2, NFKB1, NOS3, NPC1,
OGG1, PARP2, PAX4, PDX1, POLDIP2, RELA, RNF19A, RPE, S100A8, S100A9, SCD, SCYL1, SEMA6A, SETD2, SHANK2, SHANK3, SHOC1, SKAP2, SLC30A2, SLC30A3, SLC30A4, SLC39A13, SLC39A2, SLC39A4, SLC39A8,
SOCS6, SOD1, STAT1, SYT1, TEX11, TFRC, TGFB1, TOP2B, TP53, VPS51, WNK1, ZNF569

Set: Zinc Deficiency
Link: https://www.disgenet.org/browser/0/1/0/C0235950
